Organism: Mus musculus
Source: Gene Ontology annotations
Aspect: molecular function
Evidence codes: IEA electronic annotation; IMP mutant phenotype; ISO sequence orthology; ISS sequence or structural similarity

Genes annotated directly (1):
- Msl2 (MSL complex subunit 2): enables, IMP PMID:38030723; ISS; IEA; ISO

Further genes annotated to more specific terms (1):
Rnf20

GO term: histone H2B ubiquitin ligase activity
Catalysis of the transfer of ubiquitin to a histone H2B substrate.
Identifier: GO:0141054
Parent terms: is a histone ubiquitin ligase activity
Child terms with annotated genes: histone H2B C-terminal K residue ubiquitin ligase activity (1)
